PGR (progesterone receptor)
Homo sapiens, ChEA3 tissue library, heart

Content: genes co-expressed with the factor in samples of this tissue

Co-expressed genes (300):
PDE3A, NR3C2, PRKAA2, PLCL1, NDUFS1, LONRF2, ANO5, SGCD, PDE4DIP, ZNF41, VSTM4, FRY, ZNF106, NHLRC2, AC013461.1, KBTBD12, PIP5K1B, ZBTB20, PDE1C, VWA8, FILIP1, TMEM67, ASB11, CCSER2, TRAK2,
PXDNL, B3GALT2, SYNJ2BP, SORBS1, NPY6RP, USP13, PPARGC1B, FBXO40, AKAP19, OPA1, GPR155, KANK1, SLC16A7, AKAP6, ADRA1A, MYLK3, CCDC91, PDZD2, NIBAN1, NXPE3, CMYA5, SLC1A2, DGKG, AR, CLIC5,
ITGA9, DNAJC27, PPM1K, ARK2N, USP31, KLHL31, PPARA, CLCN4, CHN2, FITM2, MYOM3, SVIL, PTPN3, ASB15, OSBPL1A, NNT, GPD1L, USP46, GLDN, THSD4, MRPL35, SMARCA2, UBR3, SAMD4A, DCUN1D2,
TMX4, MTUS1, PLD1, COBL, PATJ, ZNF680, MINDY2, RRAGD, CD36, CASQ2, PDP1, KCND3, TENM2, THRB, ZNF728, GSAP, ABLIM1, GFOD1, WWP1, KIAA0232, ABCC9, ACADSB, PTPRM, GRM1, TRIM69,
AK3P3, PPP2R3A, CARINH, NFIA, LMOD3, PPP3CC, MLIP, FBXW7, TCP11L2, FBXL17, SLC2A12, RNF180, EXOC6B, INSR, ZNF208, ABCD2, STARD13, VLDLR, PTGR2, EIF4E3, GK, LRRC2, DPY19L2, PTGR3, ZYG11B,
DPP8, APOOL, CIPC, PPP1R1C, PPFIBP1, ZNF546, KALRN, EPM2A, KLHL7, ENPP4, DUSP3, MITF, SCN5A, TECRL, ZNF780B, FEM1C, FBXO3, KPNA4, DENND1B, LYRM7, SV2B, PAIP2B, BCO2, CYP4V2, GPHN,
PTPN20, CLMN, MYOZ2, DPY19L2P1, AMD1P3, ADPRHL1, MYOM2, RCAN2, FGD4, PGAP4, HSDL2, AFG1L, CH17-472G23.4, RGS6, HOMER1, PCGF5, YAF2, DLAT, SLC41A1, ANK2, RAB9B, SLC1A3, HYCC2, FCGR2C, FASTKD2,
APPL1, PGM5, VPS13D, PCYT1A, DMD, ICA1, IDH3A, ZBTB25, CPEB3, ARMC2, PFKFB2, TNS1, DIS3L, ZNF415, EHHADH, PALMD, PRKN, RNF115, CAPS2, ZNF438, EEF1DP3, ENAM, SFMBT2, TRAK1, TMEM144,
ZNF181, TATDN2P3, KAT2B, XK, SRGAP3, RYR2, LRP4, ADAM1B, CSGALNACT1, ERAP1, NCOA2, SLC25A30, C8orf88, AKAP1, GARNL3, CAV2, MPP7, AKAP13, CDIN1, KCNJ8, OXCT1, NIPSNAP2, CFL2, ACSS3, ATP8A1,
ATP1A2, CCDC85A, ZNF25, LONP2, SYNPO2, SFMBT1, EFHC2, SOS2, ATOSA, RASAL2, NEBL, B3GLCT, ACACB, EYA4, CYSLTR2, AGTPBP1, PCDHGA1, RALGPS1, CFLAR, AKTIP, KCTD9, PIK3R1, NCAM1, KATNAL1, TMLHE,
ZFP3, AAK1, PURA, TBC1D4, QTMAN, ZEB1, CAVIN4, ST3GAL1, PRKG1, SAMD12, TTN, MRPS30, NAPG, LPL, TSPAN12, CHCHD3, MFN2, RBFOX1, FHOD3, SH3D19, CPEB4, RIC8B, POF1B, INO80D, GABRA4,
ZNF283, TARS3, CALM1, MYPN, TTC39A, GVINP1, RETREG1, EXOG, GAB3, PTPRE, ZNF774, PEX1, MYZAP, LDLRAD4, AGK, SRL, DST, ZNF615, SATB1, SGCG, PCDHGA2, SLC2A4, CRPPA, GOLGA4, WNK1
